Organism: Mus musculus
Source: miEAA, miRWalk GO mature

microRNAs (22):
- mmu-mir-132
- mmu-miR-26a-5p
- mmu-miR-301b-3p
- mmu-miR-181a-5p
- mmu-miR-17-5p
- mmu-miR-758-3p
- mmu-miR-149-5p
- mmu-miR-324-3p
- mmu-miR-16-5p
- mmu-miR-425-5p
- mmu-miR-15a-5p
- mmu-miR-124-3p
- mmu-miR-132-3p
- mmu-miR-362-5p
- mmu-let-7b-5p
- mmu-miR-210-3p
- mmu-miR-340-5p
- mmu-miR-9-5p
- mmu-miR-30e-5p
- mmu-miR-34b-5p
- mmu-miR-7b-5p
- mmu-miR-297a-5p

microRNA set: GO0032092 positive regulation of protein binding
